Organism: Homo sapiens
Source: Harmonizome dataset HMDB Metabolites of Enzymes
Set type: metabolite
Association: protein-metabolite associations by manual literature curation
Measurement: association by literature curation

Genes (77):
- ABCB4 (ATP binding cassette subfamily B member 4)
- APOA5 (apolipoprotein A5)
- ARFGAP1 (ARF GTPase activating protein 1)
- ATP10A (ATPase phospholipid transporting 10A (putative))
- ATP10B (ATPase phospholipid transporting 10B (putative))
- ATP10D (ATPase phospholipid transporting 10D (putative))
- ATP11A (ATPase phospholipid transporting 11A)
- ATP11B (ATPase phospholipid transporting 11B (putative))
- ATP11C (ATPase phospholipid transporting 11C (ATP11C blood group))
- ATP8A1 (ATPase phospholipid transporting 8A1)
- ATP8A2 (ATPase phospholipid transporting 8A2)
- ATP8B1 (ATPase phospholipid transporting 8B1)
- ATP8B2 (ATPase phospholipid transporting 8B2)
- ATP8B3 (ATPase phospholipid transporting 8B3)
- ATP8B4 (ATPase phospholipid transporting 8B4 (putative))
- ATP9A (ATPase phospholipid transporting 9A)
- BDH1 (3-hydroxybutyrate dehydrogenase 1)
- CEPT1 (choline/ethanolamine phosphotransferase 1)
- CHKA (choline kinase alpha)
- CHPT1 (choline phosphotransferase 1)
- CLC (Charcot-Leyden crystal galectin)
- LCAT (lecithin-cholesterol acyltransferase)
- LPCAT1 (lysophosphatidylcholine acyltransferase 1)
- LPCAT2 (lysophosphatidylcholine acyltransferase 2)
- LPCAT3 (lysophosphatidylcholine acyltransferase 3)
- LRAT (lecithin retinol acyltransferase)
- LYPLA1 (lysophospholipase 1)
- LYPLA2 (lysophospholipase 2)
- MOGAT2 (monoacylglycerol O-acyltransferase 2)
- PCTP (phosphatidylcholine transfer protein)
- PCYT1A (phosphate cytidylyltransferase 1A, choline)
- PCYT1B (phosphate cytidylyltransferase 1B, choline)
- PEBP1 (phosphatidylethanolamine binding protein 1)
- PEBP4 (phosphatidylethanolamine binding protein 4)
- PEMT (phosphatidylethanolamine N-methyltransferase)
- PITPNA (phosphatidylinositol transfer protein alpha)
- PITPNB (phosphatidylinositol transfer protein beta)
- PITPNM1 (phosphatidylinositol transfer protein membrane associated 1)
- PITPNM2 (phosphatidylinositol transfer protein membrane associated 2)
- PITPNM3 (PITPNM family member 3)
- PLA2G10 (phospholipase A2 group X)
- PLA2G12A (phospholipase A2 group XIIA)
- PLA2G12B (phospholipase A2 group XIIB)
- PLA2G15 (phospholipase A2 group XV)
- PLA2G1B (phospholipase A2 group IB)
- PLA2G2A (phospholipase A2 group IIA)
- PLA2G2C (phospholipase A2 group IIC)
- PLA2G2D (phospholipase A2 group IID)
- PLA2G2E (phospholipase A2 group IIE)
- PLA2G2F (phospholipase A2 group IIF)
- PLA2G3 (phospholipase A2 group III)
- PLA2G4A (phospholipase A2 group IVA)
- PLA2G4B (phospholipase A2 group IVB)
- PLA2G4C (phospholipase A2 group IVC)
- PLA2G4D (phospholipase A2 group IVD)
- PLA2G4E (phospholipase A2 group IVE)
- PLA2G4F (phospholipase A2 group IVF)
- PLA2G5 (phospholipase A2 group V)
- PLA2G6 (phospholipase A2 group VI)
- PLB1 (phospholipase B1)
- PLCD3 (phospholipase C delta 3)
- PLD1 (phospholipase D1)
- PLD2 (phospholipase D2)
- PLD3 (phospholipase D family member 3)
- PLD4 (phospholipase D family member 4)
- PLD6 (phospholipase D family member 6)
- PLSCR1 (phospholipid scramblase 1)
- PLSCR2 (phospholipid scramblase 2)
- PLSCR3 (phospholipid scramblase 3)
- PLSCR4 (phospholipid scramblase 4)
- PLSCR5 (phospholipid scramblase family member 5)
- PLTP (phospholipid transfer protein)
- PNPLA6 (patatin like domain 6, lysophospholipase)
- PTDSS1 (phosphatidylserine synthase 1)
- SCGB1A1 (secretoglobin family 1A member 1)
- SGMS1 (sphingomyelin synthase 1)
- SGMS2 (sphingomyelin synthase 2)

Gene set: PC(20:0/16:0)
Link: http://www.hmdb.ca/metabolites/HMDB08265
